HSBP1
Homo sapiens, miEAA, miRTarBase mature

microRNAs (71):
- hsa-miR-1-5p
- hsa-miR-1227-3p
- hsa-miR-1244
- hsa-miR-1277-5p
- hsa-miR-1285-3p
- hsa-miR-142-3p
- hsa-miR-196a-3p
- hsa-miR-3157-5p
- hsa-miR-3163
- hsa-miR-3187-5p
- hsa-miR-3618
- hsa-miR-369-3p
- hsa-miR-374a-5p
- hsa-miR-374b-5p
- hsa-miR-4252
- hsa-miR-4255
- hsa-miR-4421
- hsa-miR-452-3p
- hsa-miR-4643
- hsa-miR-466
- hsa-miR-4678
- hsa-miR-4687-5p
- hsa-miR-4690-3p
- hsa-miR-4742-3p
- hsa-miR-4789-3p
- hsa-miR-4793-3p
- hsa-miR-508-5p
- hsa-miR-5189-5p
- hsa-miR-548aa
- hsa-miR-548ac
- hsa-miR-548ae-3p
- hsa-miR-548ah-3p
- hsa-miR-548aj-3p
- hsa-miR-548am-3p
- hsa-miR-548ap-3p
- hsa-miR-548aq-3p
- hsa-miR-548as-3p
- hsa-miR-548at-3p
- hsa-miR-548ay-3p
- hsa-miR-548bb-3p
- hsa-miR-548d-3p
- hsa-miR-548h-3p
- hsa-miR-548j-3p
- hsa-miR-548t-3p
- hsa-miR-548x-3p
- hsa-miR-548z
- hsa-miR-5582-3p
- hsa-miR-5685
- hsa-miR-5689
- hsa-miR-5692b
- hsa-miR-5692c
- hsa-miR-5699-3p
- hsa-miR-612
- hsa-miR-627-5p
- hsa-miR-649
- hsa-miR-6512-3p
- hsa-miR-661
- hsa-miR-6720-5p
- hsa-miR-6790-3p
- hsa-miR-6849-3p
- hsa-miR-6860
- hsa-miR-6889-3p
- hsa-miR-766-3p
- hsa-miR-769-5p
- hsa-miR-7703
- hsa-miR-8081
- hsa-miR-924
- hsa-miR-934
- hsa-miR-937-5p
- hsa-miR-939-3p
- hsa-miR-943
